negative regulation of metallopeptidase activity (GO:1905049)
Homo sapiens, miEAA, GO Annotations indirect mature

microRNAs (35):
hsa-miR-4426, hsa-miR-377-3p, hsa-miR-363-5p, hsa-miR-106a-5p, hsa-miR-545-3p, hsa-miR-429, hsa-miR-519d-3p, hsa-miR-3138, hsa-miR-6745, hsa-miR-96-5p, hsa-miR-8071, hsa-miR-20a-5p, hsa-miR-4289, hsa-miR-4745-5p, hsa-miR-4647, hsa-miR-1-3p, hsa-miR-6871-5p, hsa-miR-4662b, hsa-miR-19a-5p, hsa-miR-26b-5p, hsa-miR-338-5p, hsa-miR-1292-5p, hsa-miR-8059, hsa-miR-519a-3p, hsa-miR-519c-3p,
hsa-miR-205-5p, hsa-miR-301a-3p, hsa-miR-181a-5p, hsa-miR-200c-3p, hsa-miR-9-5p, hsa-miR-335-5p, hsa-miR-1293, hsa-miR-205-3p, hsa-miR-4471, hsa-miR-4481
